GO term: glycosylphosphatidylinositol-mannosyltransferase I complex
Species: Candida albicans SC5314
Database: Gene Ontology annotations
Description: A protein complex that is involved in the transfer of the four mannoses in the GPI-anchor precursor. In yeast S. cerevisiae this complex consists of Pbn1p and Gpi14p and in rat this complex consists of PIG-X and PIG-M.
Identifier: GO:1990529
Parent terms: is a mannosyltransferase complex; is a endoplasmic reticulum protein-containing complex
Aspect: cellular component
Evidence codes: IBA biological aspect of ancestor

Genes annotated directly (2):
- CAALFM_C601370WA (uncharacterized protein): part of, IBA
- GPI14: part of, IBA
